# Adams Oliver syndrome

Organism: Homo sapiens
Source: Enrichr library Rare Diseases AutoRIF ARCHS4 Predictions
Set type: genes associated with a disease
Resource: https://amp.pharm.mssm.edu/geneshot/

Genes (200):
ABCC1, ABL1, ACIN1, ACTN1, ACTN4, ADAM15, ADD1, ADGRA2, AHNAK, AKT1, ANAPC2, ANKRD52, ANO6, ANXA6, AP3D1, APH1A, APP, ARHGAP35, ARHGEF11, ARHGEF17, ARHGEF2, ATN1, ATP2B4, ATXN7L3, BAG6,
BCAR1, BCL9L, BLTP2, CAPN2, CAPNS1, CAVIN1, CD93, CDC42BPB, CENPB, CHD3, CHPF2, CIC, CLIC4, CNOT12, COL18A1, COL4A2, CRIM1, CRTAP, CTDSP2, CTNNA1, CYFIP1, DAPK3, DENND5A, DLST, DNM2,
DVL3, ECE1, EHD2, EIF4G1, EPAS1, ERF, ESYT2, EVC, EXT1, FAM120A, FAM168B, FLII, FLNA, FOSL2, FURIN, GANAB, GATAD2A, GBF1, GNAI2, GNB1, GNB2, GPC1, GPR107, GTF3C1, HDAC7,
HDLBP, HEG1, HNRNPUL1, HSPG2, HTT, HUWE1, IGF2R, INF2, INPPL1, INTS1, ISY1-RAB43, ITGB1, JCAD, KDM5C, KIF13A, KIF1C, KIRREL1, LAMB1, LAMB2, LAMC1, LAMP1, LASP1, LMNA, LRP1, LRP10,
MAP3K6, MAP4, MAPKAPK2, MGAT1, MINK1, MMP14, MOGS, MPRIP, MRC2, MSN, MYH9, MYO1C, MYO9B, MYOF, NACC1, NACC2, NCOR2, NDST1, NFE2L1, NIBAN2, NID1, NOP9, NOTCH2, NUCB1, NUMA1,
PALM2AKAP2, PBX2, PDGFRB, PHRF1, PICALM, PIEZO1, PIP5K1C, PKM, PLEKHM2, PLXNA1, PLXNB2, PLXND1, PNPLA6, PPP1R12C, PRKACA, PRR12, PRRC2A, PTPN23, PXDN, PXN, RAB11FIP5, RAB35, RAPGEF1, RPS6KA4, SBF1,
SBNO2, SCAF1, SDF4, SEC16A, SEC61A1, SELENON, SEPTIN9, SERPINH1, SH3BP5L, SH3PXD2A, SHC1, SIN3B, SKI, SLC12A4, SLC4A2, SMG5, SMTN, SNX33, SPTAN1, SPTBN1, SRRM2, STRN4, SUPT6H, SZRD1, TAOK2,
TBC1D2B, TBC1D9B, TFE3, TGFBR2, TIMP2, TLN1, TMEM127, TMEM184B, TMEM259, TNRC18, TNS3, TPM4, TRAPPC10, TRIM8, TRIO, TRIP12, TTYH3, U2AF2, UPF1, WDR1, ZC3H7B, ZDHHC5, ZNF865, ZSWIM8, ZYX
